microRNA set: AGTR1
Species: Homo sapiens
Database: miEAA, NPInter mature

microRNAs (11):
- hsa-miR-338-3p
- hsa-miR-93-3p
- hsa-miR-193b-3p
- hsa-miR-4262
- hsa-miR-519d-3p
- hsa-miR-181b-3p
- hsa-miR-106a-3p
- hsa-miR-367-3p
- hsa-miR-20b-3p
- hsa-miR-526b-3p
- hsa-miR-106b-3p
